Phenotype: Seizure (part 4 of 7)
Species: Homo sapiens
Database: Human Phenotype Ontology gene annotations
Description: A seizure is an intermittent abnormality of nervous system physiology characterized by a transient occurrence of signs and/or symptoms due to abnormal excessive or synchronous neuronal activity in the brain.
Identifier: HP:0001250
Synonyms: Epileptic seizure; Seizures
Parent terms: is a Abnormal nervous system physiology
Child terms with annotated genes: Bilateral tonic-clonic seizure (437); Status epilepticus (230); Generalized-onset seizure (403); Focal-onset seizure (389); Symptomatic seizures (40); Dialeptic seizure (277); Reflex seizure (26); Motor seizure (502); Nocturnal seizures (22); Neonatal seizure (12); Infection-related seizure (172); Non-motor seizure (221)

Genes with this phenotype in their diseases, continued:
- KDM6A: Kabuki syndrome (ORPHA:2322, occasional); Kabuki syndrome 2 (OMIM:300867, 1/3); Kabuki syndrome 1 (OMIM:147920, 4/25)
- KDM6B: neurodevelopmental disorder with coarse facies and mild distal skeletal abnormalities (OMIM:618505, 7/55)
- KIAA0319L (KIAA0319 like): Systemic lupus erythematosus (ORPHA:536, occasional)
- KIAA0586 (KIAA0586): Isolated Joubert syndrome (ORPHA:475, occasional)
- KIAA0753: Orofaciodigital syndrome type 6 (ORPHA:2754, occasional); Isolated Joubert syndrome (ORPHA:475, occasional)
- KICS2: autosomal recessive intellectual developmental disorder 83 (OMIM:621100, 4/6)
- KIF11: Microcephaly-chorioretinopathy-lymphedema syndrome (ORPHA:2526, occasional)
- KIF15: 21q22.11q22.12 microdeletion syndrome (ORPHA:261323, frequent)
- KIF1A (kinesin family member 1A): intellectual disability, autosomal dominant 9 (OMIM:614255, 3/13)
- KIF22: Spondyloepimetaphyseal dysplasia with joint laxity, leptodactylic type (ORPHA:93360, occasional)
- KIF26A: cortical dysplasia, complex, with other brain malformations 11 (OMIM:620156, 1/3)
- KIF2A: complex cortical dysplasia with other brain malformations 3 (OMIM:615411, 2/2)
- KIF5C: complex cortical dysplasia with other brain malformations 2 (OMIM:615282, 1/1)
- KIF7: Orofaciodigital syndrome type 6 (ORPHA:2754, occasional); acrocallosal syndrome (OMIM:200990, 9/27)
- KIFBP: Goldberg-Shprintzen megacolon syndrome (ORPHA:66629, occasional)
- KLF13: chromosome 15q13.3 microdeletion syndrome (OMIM:612001, 2/18)
- KLHL15: intellectual developmental disorder, X-linked 103 (OMIM:300982, 1/1)
- KLHL20: neurodevelopmental disorder with early-onset seizures, facial dysmorphism, and behavioral abnormalities (OMIM:621390, 1/1)
- KLRC4: Behçet disease (ORPHA:117, occasional)
- KMT2A: Wiedemann-Steiner syndrome (ORPHA:319182, occasional); Wiedemann-Steiner syndrome (OMIM:605130, 10/15)
- KMT2C: Kleefstra syndrome due to a point mutation (ORPHA:261652, occasional); Kleefstra syndrome 2 (OMIM:617768, very rare)
- KMT2D: Kabuki syndrome (ORPHA:2322, occasional); Kabuki syndrome 1 (OMIM:147920, 4/25)
- KMT2E: O'Donnell-Luria-Rodan syndrome (OMIM:618512, very rare)
- KPNA3: Autosomal dominant spastic paraplegia type 37 (ORPHA:171612)
- KPTN: Macrocephaly-developmental delay syndrome (ORPHA:397612, occasional)
- KRAS: Encephalocraniocutaneous lipomatosis (ORPHA:2396, very frequent); Lynch syndrome (ORPHA:144, frequent); cardiofaciocutaneous syndrome 1 (OMIM:115150, 9/17); 4 more
- KRIT1: Familial cerebral cavernous malformation (ORPHA:221061, very frequent); cerebral cavernous malformation 1 (OMIM:116860)
- L1CAM: X-linked complicated corpus callosum dysgenesis (ORPHA:1497, very frequent); X-linked complicated corpus callosum dysgenesis (OMIM:304100); Hydrocephalus with stenosis of the aqueduct of Sylvius (ORPHA:2182, occasional)
- L2HGDH: L-2-hydroxyglutaric aciduria (OMIM:236792, 5/5); L-2-hydroxyglutaric aciduria (ORPHA:79314, very frequent)
- LAGE3: Galloway-Mowat syndrome (ORPHA:2065, frequent); Galloway-Mowat syndrome 2, X-linked (OMIM:301006, 2/3)
- LAMA2: Laminin subunit alpha 2-related congenital muscular dystrophy (ORPHA:258, frequent); muscular dystrophy, limb-girdle, autosomal recessive 23 (OMIM:618138, 4/5); congenital merosin-deficient muscular dystrophy 1A (OMIM:607855, 4/9)
- LAMA3: Severe generalized junctional epidermolysis bullosa (ORPHA:79404, very rare)
- LAMB1: cobblestone lissencephaly without muscular or ocular involvement (OMIM:615191, 4/4); Cobblestone lissencephaly without muscular or ocular involvement (ORPHA:352682, occasional)
- LAMB3: Severe generalized junctional epidermolysis bullosa (ORPHA:79404, very rare)
- LAMC2: Severe generalized junctional epidermolysis bullosa (ORPHA:79404, very rare)
- LARGE1: Muscle-eye-brain disease (ORPHA:588, frequent); muscular dystrophy-dystroglycanopathy (congenital with brain and eye anomalies), type A1 (OMIM:236670, 2/2); Walker-Warburg syndrome (ORPHA:899, occasional)
- LARP7: Alazami syndrome (ORPHA:319671, occasional)
- LARS1: infantile liver failure syndrome 1 (OMIM:615438)
- LARS2: hydrops-lactic acidosis-sideroblastic anemia-multisystemic failure syndrome (OMIM:617021, 1/1)
- LAS1L: Wilson-Turner syndrome (ORPHA:3459, occasional)
- LBR: Pelger-Huet anomaly (OMIM:169400, 2/11)
- LBX1: Congenital central hypoventilation syndrome (ORPHA:661, occasional)
- LCA5: Leber congenital amaurosis (ORPHA:65, frequent)
- LETM1: Wolf-Hirschhorn syndrome (OMIM:194190, frequent); Wolf-Hirschhorn syndrome (ORPHA:280, very frequent); neurodegeneration, childhood-onset, with multisystem involvement due to mitochondrial dysfunction (OMIM:620089, 10/15)
- LGI1: Early infantile developmental and epileptic encephalopathy (ORPHA:1934, obligate)
- LHX1 (LIM homeobox 1): 17q12 microdeletion syndrome (ORPHA:261265, occasional)
- LHX4: Pituitary stalk interruption syndrome (ORPHA:95496, occasional); Combined pituitary hormone deficiencies, genetic forms (ORPHA:95494, very rare)
- LIAS: lipoic acid synthetase deficiency (OMIM:614462, 1/1)
- LIFR: Stüve-Wiedemann syndrome 1 (OMIM:601559, 2/12)
- LINGO1: intellectual developmental disorder, autosomal recessive 64 (OMIM:618103, 1/5)
- LIPT2: encephalopathy, neonatal severe, with lactic acidosis and brain abnormalities (OMIM:617668, 1/3)
- LMAN2L: intellectual developmental disorder, autosomal recessive 52 (OMIM:616887)
- LMBRD1: Methylmalonic acidemia with homocystinuria type cblF (ORPHA:79284, frequent)
- LMBRD2: developmental delay with variable neurologic and brain abnormalities (OMIM:619694, 5/10)
- LMNB1: microcephaly 26, primary, autosomal dominant (OMIM:619179, 7/13)
- LMNB2: Acquired partial lipodystrophy (ORPHA:79087, frequent)
- LMX1B: 9q33.3q34.11 microdeletion syndrome (ORPHA:495818, very frequent); Nail-patella syndrome (ORPHA:2614, occasional)
- LONP1: CODAS syndrome (OMIM:600373, 1/4); Pyruvate dehydrogenase E1-alpha deficiency (ORPHA:79243, frequent)
- LRAT: Leber congenital amaurosis (ORPHA:65, frequent)
- LRP2: Donnai-Barrow syndrome (ORPHA:2143, occasional); Donnai-Barrow syndrome (OMIM:222448, 2/17)
- LRPPRC: congenital lactic acidosis, Saguenay-Lac-Saint-Jean type (OMIM:220111, occasional); Congenital lactic acidosis, Saguenay-Lac-Saint-Jean type (ORPHA:70472, frequent)
- LRRC7: autosomal dominant intellectual developmental disorder 77 (OMIM:621415, 4/7)
- LRRC8C: telangiectasia, impaired intellectual development, microcephaly, metaphyseal dysplasia, eye abnormalities, and short stature (OMIM:621056, 1/2)
- LRRK1 (leucine rich repeat kinase 1): osteosclerotic metaphyseal dysplasia (OMIM:615198, occasional)
- LSM11 (LSM11, U7 small nuclear RNA associated): Aicardi-Goutières syndrome (ORPHA:51, frequent); Aicardi-Goutieres syndrome 8 (OMIM:619486, 1/2)
- LSS: Alopecia-intellectual disability syndrome (ORPHA:2850, frequent); alopecia-intellectual disability syndrome 4 (OMIM:618840, 7/11)
- LUZP1: 1p36 deletion syndrome (ORPHA:1606, frequent)
- LYST: Chediak-Higashi syndrome (OMIM:214500); Chédiak-Higashi syndrome (ORPHA:167, occasional)
- LZTFL1: Bardet-Biedl syndrome (ORPHA:110, occasional)
- LZTR1: Full schwannomatosis (ORPHA:93921, very rare)
- MACF1: lissencephaly 9 with complex brainstem malformation (OMIM:618325, 9/9)
- MADD: deeah syndrome (OMIM:619004, 9/14); neurodevelopmental disorder with dysmorphic facies, impaired speech, and hypotonia (OMIM:619005, 6/9)
- MAF (MAF bZIP transcription factor): Ayme-Gripp syndrome (OMIM:601088, 8/10); Aymé-Gripp syndrome (ORPHA:1272, frequent)
- MAFB: Duane retraction syndrome (ORPHA:233, occasional)
- MAGEL2 (MAGE family member L2): Prader-Willi syndrome (OMIM:176270, 31/154); Schaaf-Yang syndrome (ORPHA:398069, occasional); Prader-Willi syndrome due to paternal deletion of 15q11q13 type 2 (ORPHA:177904, occasional); 3 more
- MAL: leukodystrophy, hypomyelinating, 28 (OMIM:620978, 1/2)
- MAN1B1: Rafiq syndrome (OMIM:614202, 6/31); MAN1B1-CDG (ORPHA:397941, occasional)
- MAN2B2: Congenital disorder of glycosylation, type 1EE (OMIM:621140, 1/1)
- MANBA: Beta-mannosidosis (ORPHA:118, very frequent); beta-mannosidosis (OMIM:248510, occasional)
- MAP2K1: cardiofaciocutaneous syndrome 3 (OMIM:615279, 1/3); cardiofaciocutaneous syndrome 1 (OMIM:115150, 9/17)
- MAP2K2: cardiofaciocutaneous syndrome 1 (OMIM:115150, 9/17)
- MAPK1: Distal 22q11.2 microdeletion syndrome (ORPHA:261330, occasional)
- MAPRE2: skin creases, congenital symmetric circumferential, 2 (OMIM:616734, 2/4)
- MARK2: autosomal dominant intellectual developmental disorder 76 (OMIM:621285, 13/28)
- MAST1: mega-corpus-callosum syndrome with cerebellar hypoplasia and cortical malformations (OMIM:618273, 2/6)
- MAU2: Cornelia de Lange syndrome (ORPHA:199, occasional)
- MBD5: intellectual developmental disorder, autosomal dominant 1 (OMIM:156200, 2/2); 2q23.1 microdeletion syndrome (ORPHA:228402, very frequent)
- MBOAT7: intellectual developmental disorder, autosomal recessive 57 (OMIM:617188, 10/16)
- MBTPS2 (membrane bound transcription factor peptidase, site 2): IFAP syndrome 1, with or without BRESHECK syndrome (OMIM:308205); Mutilating palmoplantar keratoderma with periorificial keratotic plaques (ORPHA:659, occasional); Ichthyosis follicularis-alopecia-photophobia syndrome (ORPHA:2273, very frequent)
- MC2R: glucocorticoid deficiency 1 (OMIM:202200)
- MCCC1: 3-methylcrotonyl-CoA carboxylase 1 deficiency (OMIM:210200, 1/2)
- MCCC2: 3-methylcrotonyl-CoA carboxylase 2 deficiency (OMIM:210210, 1/5)
- MCTP2: Distal deletion 15q syndrome (ORPHA:1596, frequent)
- MDGA2: Non-specific early-onset epileptic encephalopathy (ORPHA:442835, frequent); developmental and epileptic encephalopathy 122 (OMIM:621608, 1/1)
- MDH1: developmental and epileptic encephalopathy, 88 (OMIM:618959)
- MDH2: developmental and epileptic encephalopathy, 51 (OMIM:617339, 3/3)
- MECP2 (methyl-CpG binding protein 2): Rett syndrome (ORPHA:778, frequent); Rett syndrome (OMIM:312750, 211/456); X-linked intellectual disability-psychosis-macroorchidism syndrome (OMIM:300055, 1/1); 7 more
- MED12: Lujan-Fryns syndrome (ORPHA:776, occasional); intellectual developmental disorder, X-linked, syndromic, Lujan-Fryns type (OMIM:309520); blepharophimosis - intellectual disability syndrome, MKB type (OMIM:300895, 1/5); 2 more
- MED12L: Nizon-Isidor syndrome (OMIM:618872, 1/7)
- MED16: Guillouet-Gordon syndrome (OMIM:621220, 1/16)
- MED17: infantile cerebral and cerebellar atrophy with postnatal progressive microcephaly (OMIM:613668, 5/5)
- MED25: congenital cataract-microcephaly-nevus flammeus simplex-severe intellectual disability syndrome (OMIM:616449, 3/5); Basel-Vanagaite-Smirin-Yosef syndrome (ORPHA:464738, frequent)
- MED27: neurodevelopmental disorder with spasticity, cataracts, and cerebellar hypoplasia (OMIM:619286, 9/15)
- MEF2C: 5q14.3 microdeletion syndrome (ORPHA:228384, very frequent); neurodevelopmental disorder with hypotonia, stereotypic hand movements, and impaired language (OMIM:613443, 4/6)
- MEFV (MEFV innate immunity regulator, pyrin): Familial Mediterranean fever (ORPHA:342, frequent); Behçet disease (ORPHA:117, occasional)
- MEG3: Kagami-Ogata syndrome due to paternal uniparental disomy of chromosome 14 (ORPHA:96334, occasional)
- MEGF10: MEGF10-related myopathy (OMIM:614399, 2/10)
- MEIS2: Cleft palate-congenital heart defect-intellectual disability syndrome due to 15q14 microdeletion (ORPHA:261190, occasional)
- MEN1 (menin 1): Insulinoma (ORPHA:97279, very frequent); Prolactinoma (ORPHA:2965, occasional)
- MFF: MFF-related encephalopathy due to mitochondrial and peroxisomal fission defect (ORPHA:485421, frequent); encephalopathy due to defective mitochondrial and peroxisomal fission 2 (OMIM:617086, 3/4)
- MFSD2A: microcephaly 15, primary, autosomal recessive (OMIM:616486)
- MGAT2: MGAT2-congenital disorder of glycosylation (OMIM:212066, 2/3); MGAT2-CDG (ORPHA:79329, frequent)
- MGP: Keutel syndrome (ORPHA:85202, occasional); Keutel syndrome (OMIM:245150, 5/18)
- MICU1: proximal myopathy with extrapyramidal signs (OMIM:615673, 5/14)
- MID2: intellectual developmental disorder, X-linked 101 (OMIM:300928, 3/6)
- MINPP1: pontocerebellar hypoplasia, type 16 (OMIM:619527, 7/8)
- MIPEP: lethal left ventricular non-compaction-seizures-hypotonia-cataract-developmental delay syndrome (OMIM:617228, 3/4)
- MKKS: Bardet-Biedl syndrome (ORPHA:110, occasional)
- MKRN3: Prader-Willi syndrome (OMIM:176270, 31/154)
- MKRN3-AS1: Prader-Willi syndrome (OMIM:176270, 31/154)
- MKS1: Joubert syndrome with ocular anomaly (ORPHA:220493, occasional); Bardet-Biedl syndrome (ORPHA:110, occasional); Isolated Joubert syndrome (ORPHA:475, occasional)
- MLC1: Megalencephalic leukoencephalopathy with subcortical cysts (ORPHA:2478, frequent); megalencephalic leukoencephalopathy with subcortical cysts 1 (OMIM:604004, 1/1)
- MLH1: Lynch syndrome (ORPHA:144, frequent)
- MLX: Takayasu arteritis (ORPHA:3287, frequent)
- MLYCD: malonic aciduria (OMIM:248360, 3/9); Malonic aciduria (ORPHA:943, frequent)
- MMAA: methylmalonic aciduria, cblA type (OMIM:251100)
- MMACHC: Methylmalonic acidemia with homocystinuria, type cblC (ORPHA:79282, occasional); methylmalonic aciduria and homocystinuria type cblC (OMIM:277400)
- MMADHC: methylmalonic acidemia cblD type (OMIM:620953, 1/1); Homocystinuria-megaloblastic anemia cblD type (OMIM:620952, 1/2); methylmalonic aciduria and homocystinuria type cblD (OMIM:277410, 2/2); 1 more
- MMP23B: 1p36 deletion syndrome (ORPHA:1606, frequent)
- MMUT: methylmalonic aciduria due to methylmalonyl-CoA mutase deficiency (OMIM:251000, 58/266); Vitamin B12-unresponsive methylmalonic acidemia type mut- (ORPHA:79312, occasional)
- MN1: CEBALID syndrome (OMIM:618774, 6/21)
- MOCS1: sulfite oxidase deficiency due to molybdenum cofactor deficiency type A (OMIM:252150)
- MOCS2: sulfite oxidase deficiency due to molybdenum cofactor deficiency type B1 (OMIM:252160)
- MOGS: MOGS-CDG (ORPHA:79330, frequent); MOGS-congenital disorder of glycosylation (OMIM:606056, 1/1)
- MORC2 (MORC family CW-type zinc finger 2): Autosomal dominant Charcot-Marie-Tooth disease type 2Z (ORPHA:466768, very rare)
- MPC1: mitochondrial pyruvate carrier deficiency (OMIM:614741, occasional)
- MPDU1: MPDU1-congenital disorder of glycosylation (OMIM:609180, 3/3); MPDU1-CDG (ORPHA:79323, occasional)
- MPDZ: hydrocephalus, nonsyndromic, autosomal recessive 2 (OMIM:615219, 2/4)
- MPL: Familial thrombocytosis (ORPHA:71493, occasional)
- MPV17: mitochondrial DNA depletion syndrome 6 (hepatocerebral type) (OMIM:256810, 4/12)
- MRM2: mitochondrial DNA depletion syndrome 17 (OMIM:618567, 1/1)
- MRPL12: combined oxidative phosphorylation deficiency 45 (OMIM:618951, 1/1)
- MRPS22: hypotonia with lactic acidemia and hyperammonemia (OMIM:611719)
- MRPS34: combined oxidative phosphorylation deficiency 32 (OMIM:617664, 1/6)
- MSH2: Lynch syndrome (ORPHA:144, frequent)
- MSH6 (mutS homolog 6): Lynch syndrome (ORPHA:144, frequent)
- MSL2: Karayol-Borroto-Haghshenas neurodevelopmental syndrome (OMIM:620985, 1/3)
- MSL3: Basilicata-Akhtar syndrome (OMIM:301032, 1/16)
- MSX2: parietal foramina 1 (OMIM:168500); Enlarged parietal foramina (ORPHA:60015, very rare); craniosynostosis 2 (OMIM:604757, occasional)
- MT-ATP6: NARP syndrome (OMIM:551500); NARP syndrome (ORPHA:644, frequent); Isolated ATP synthase deficiency (ORPHA:254913, frequent); 1 more
- MT-ATP8: Isolated ATP synthase deficiency (ORPHA:254913, frequent)
- MT-CO1: MELAS (ORPHA:550, very frequent)
- MT-CO2: MELAS (ORPHA:550, very frequent)
- MT-CO3: MELAS (ORPHA:550, very frequent)
- MT-CYB: Histiocytoid cardiomyopathy (ORPHA:137675, very rare)
- MT-ND1: MELAS (ORPHA:550, very frequent); Mitochondrial DNA-associated Leigh syndrome (ORPHA:255210, frequent)
- MT-ND2: Mitochondrial DNA-associated Leigh syndrome (ORPHA:255210, frequent)
- MT-ND3: Mitochondrial DNA-associated Leigh syndrome (ORPHA:255210, frequent)
- MT-ND4: MELAS (ORPHA:550, very frequent); Mitochondrial DNA-associated Leigh syndrome (ORPHA:255210, frequent)
- MT-ND5: MELAS (ORPHA:550, very frequent); Mitochondrial DNA-associated Leigh syndrome (ORPHA:255210, frequent)
- MT-ND6: MELAS (ORPHA:550, very frequent); Mitochondrial DNA-associated Leigh syndrome (ORPHA:255210, frequent)
- MT-TF: MERRF syndrome (OMIM:545000); MELAS (ORPHA:550, very frequent)
- MT-TH: MERRF syndrome (OMIM:545000); MELAS (ORPHA:550, very frequent)
- MT-TI: MERRF syndrome (OMIM:545000)
- MT-TK: MERRF syndrome (OMIM:545000); Mitochondrial DNA-associated Leigh syndrome (ORPHA:255210, frequent)
- MT-TL1: MERRF syndrome (OMIM:545000); MELAS (ORPHA:550, very frequent); Mitochondrial DNA-associated Leigh syndrome (ORPHA:255210, frequent); 1 more
- MT-TL2: Alternating hemiplegia of childhood (ORPHA:2131, frequent)
- MT-TN (mitochondrially encoded tRNA asparagine): mitochondrial complex IV deficiency, nuclear type 1 (OMIM:220110)
- MT-TP: MERRF syndrome (OMIM:545000)
- MT-TQ: MELAS (ORPHA:550, very frequent)
- MT-TS1: MERRF syndrome (OMIM:545000); MELAS (ORPHA:550, very frequent); mitochondrial complex IV deficiency, nuclear type 1 (OMIM:220110)
- MT-TS2: MERRF syndrome (OMIM:545000); MELAS (ORPHA:550, very frequent)
- MT-TT: Lethal infantile mitochondrial myopathy (ORPHA:254857, occasional)
- MT-TV: Mitochondrial DNA-associated Leigh syndrome (ORPHA:255210, frequent)
- MT-TW: MELAS (ORPHA:550, very frequent); Mitochondrial DNA-associated Leigh syndrome (ORPHA:255210, frequent)
- MTFMT: combined oxidative phosphorylation defect type 15 (OMIM:614947, 1/3)
- MTHFD1: combined immunodeficiency and megaloblastic anemia with or without hyperhomocysteinemia (OMIM:617780, 1/1)
- MTHFR: Homocystinuria due to methylene tetrahydrofolate reductase deficiency (ORPHA:395, frequent); homocystinuria due to methylene tetrahydrofolate reductase deficiency (OMIM:236250)
- MTHFS: neurodevelopmental disorder with microcephaly, epilepsy, and hypomyelination (OMIM:618367, 2/2)
- MTO1: mitochondrial hypertrophic cardiomyopathy with lactic acidosis due to MTO1 deficiency (OMIM:614702, occasional); Mitochondrial hypertrophic cardiomyopathy with lactic acidosis due to MTO1 deficiency (ORPHA:314637, frequent)
- MTOR: Hemimegalencephaly (ORPHA:99802, very frequent); Macrocephaly-intellectual disability-neurodevelopmental disorder-small thorax syndrome (ORPHA:457485, frequent); macrocephaly-intellectual disability-neurodevelopmental disorder-small thorax syndrome (OMIM:616638, 3/4)
- MTR: methylcobalamin deficiency type cblG (OMIM:250940, 2/4)
- MTRR: methylcobalamin deficiency type cblE (OMIM:236270, 1/2); Methylcobalamin deficiency type cblE (ORPHA:2169, frequent)
- MTSS2: intellectual developmental disorder with ocular anomalies and distinctive facial features (OMIM:620086, 1/5)
- MUTYH: Familial colorectal cancer Type X (ORPHA:440437, frequent)
- MVK: Hyperimmunoglobulinemia D with periodic fever (ORPHA:343, occasional); Mevalonic aciduria (ORPHA:29, very frequent)
- MYH14: MYH14-related peripheral neuropathy-myopathy-hoarseness-hearing loss syndrome (ORPHA:397744, very rare)
- MYH3: Freeman-Sheldon syndrome (OMIM:193700)
- MYMK: Carey-Fineman-Ziter syndrome 1 (OMIM:254940, 1/1)
- MYO1H: Congenital central hypoventilation syndrome (ORPHA:661, occasional); central hypoventilation syndrome, congenital, 2, and autonomic dysfunction (OMIM:619482, 2/3)
- MYO5A: Griscelli syndrome type 1 (ORPHA:79476, very frequent); Neuroectodermal melanolysosomal disease (ORPHA:33445, very frequent); Griscelli syndrome type 1 (OMIM:214450, 12/12)
- MYORG: Bilateral striopallidodentate calcinosis (ORPHA:1980, frequent); basal ganglia calcification, idiopathic, 1 (OMIM:213600, 2/8)
- MYRF: encephalitis/encephalopathy, mild, with reversible myelin vacuolization (OMIM:618113, 9/9)
- MYT1L (myelin transcription factor 1 like): MYT1L-related developmental delay-intellectual disability-obesity syndrome (ORPHA:647799, occasional)
- NAA10: Microphthalmia, Lenz type (ORPHA:568, occasional); microphthalmia, syndromic 1 (OMIM:309800, 1/4)
- NAA15: intellectual developmental disorder, autosomal dominant 50, with behavioral abnormalities (OMIM:617787, 6/26)
- NAA60: Bilateral striopallidodentate calcinosis (ORPHA:1980, frequent); basal ganglia calcification, idiopathic, 1 (OMIM:213600, 2/8); basal ganglia calcification, idiopathic, 9, autosomal recessive (OMIM:620786, 5/10)
- NACC1: neurodevelopmental disorder with epilepsy, cataracts, feeding difficulties, and delayed brain myelination (OMIM:617393, 7/7); Severe neurodevelopmental disorder with feeding difficulties-stereotypic hand movement-bilateral cataract (ORPHA:500545, very frequent)
- NADK2: progressive encephalopathy with leukodystrophy due to DECR deficiency (OMIM:616034, 1/1); Progressive encephalopathy with leukodystrophy due to DECR deficiency (ORPHA:431361, frequent)
- NAE1: neurodevelopmental disorder with dysmorphic facies and ischiopubic hypoplasia (OMIM:620210, 3/4)
- NAGA: alpha-N-acetylgalactosaminidase deficiency type 1 (OMIM:609241); Alpha-N-acetylgalactosaminidase deficiency type 3 (ORPHA:79281, very frequent); Alpha-N-acetylgalactosaminidase deficiency type 1 (ORPHA:79279, very frequent)
- NAGLU: mucopolysaccharidosis type 3B (OMIM:252920)
- NAGS (N-acetylglutamate synthase): hyperammonemia due to N-acetylglutamate synthase deficiency (OMIM:237310, 3/3); Hyperammonemia due to N-acetylglutamate synthase deficiency (ORPHA:927, occasional)
- NALCN: Congenital limbs-face contractures-hypotonia-developmental delay syndrome (ORPHA:562528, occasional); hypotonia, infantile, with psychomotor retardation and characteristic facies 1 (OMIM:615419, 2/2); congenital contractures of the limbs and face, hypotonia, and developmental delay (OMIM:616266, 2/14)
- NANS: spondyloepimetaphyseal dysplasia, Genevieve type (OMIM:610442, occasional)
- NAPB: developmental and epileptic encephalopathy 107 (OMIM:620033, 1/1)
- NARS2: DEND syndrome (ORPHA:79134, frequent); combined oxidative phosphorylation defect type 24 (OMIM:616239, 1/2)
- NAXD: NAD(P)HX dehydratase deficiency (ORPHA:555402, frequent); NAD(P)HX dehydratase deficiency (OMIM:618321, 1/6)
- NAXE: NAD(P)HX epimerase deficiency (ORPHA:555407, frequent); encephalopathy, progressive, early-onset, with brain edema and/or leukoencephalopathy, 1 (OMIM:617186, 3/12)
- NBAS: infantile liver failure syndrome 2 (OMIM:616483, 1/10)
- NBEA: neurodevelopmental disorder with or without early-onset generalized epilepsy (OMIM:619157, 15/24)
- NCAPD3: microcephaly 22, primary, autosomal recessive (OMIM:617984, 1/2)
- NDC1: neurodevelopmental disorder with achalasia, polyneuropathy, and alacrima (OMIM:621328, 1/5)
- NDE1: Lissencephaly syndrome, Norman-Roberts type (ORPHA:89844, frequent); Hydranencephaly (ORPHA:2177, frequent); lissencephaly 4 (OMIM:614019, 7/9)
- NDN: Prader-Willi syndrome due to paternal deletion of 15q11q13 type 2 (ORPHA:177904, occasional); Prader-Willi syndrome due to paternal deletion of 15q11q13 type 1 (ORPHA:177901, occasional); Prader-Willi syndrome due to maternal uniparental disomy of chromosome 15 (ORPHA:98754, occasional)
- NDNF: Kallmann syndrome (ORPHA:478, occasional)
- NDP (norrin cystine knot growth factor NDP): Norrie disease (OMIM:310600); Norrie disease (ORPHA:649, occasional)
- NDST1: intellectual developmental disorder, autosomal recessive 46 (OMIM:616116, 5/8)
- NDUFA1: mitochondrial complex I deficiency, nuclear type 12 (OMIM:301020, 1/3)
- NDUFA11: mitochondrial complex I deficiency, nuclear type 14 (OMIM:618236, 1/7)
- NDUFA6: mitochondrial complex I deficiency, nuclear type 33 (OMIM:618253, 2/4)
- NDUFA8: mitochondrial complex I deficiency, nuclear type 37 (OMIM:619272, 2/3)
- NDUFAF2: mitochondrial complex I deficiency, nuclear type 10 (OMIM:618233, very rare)
- NDUFAF5: mitochondrial complex I deficiency, nuclear type 16 (OMIM:618238, very rare)
- NDUFAF8: mitochondrial complex I deficiency, nuclear type 34 (OMIM:618776)
- NDUFB11: linear skin defects with multiple congenital anomalies 3 (OMIM:300952, 1/2); Microphthalmia with linear skin defects syndrome (ORPHA:2556, occasional); linear skin defects with multiple congenital anomalies 1 (OMIM:309801)
- NDUFB8 (NADH:ubiquinone oxidoreductase subunit B8): mitochondrial complex I deficiency, nuclear type 32 (OMIM:618252, 1/2)
- NDUFC2: mitochondrial complex I deficiency, nuclear type 36 (OMIM:619170, 2/3)
- NDUFS1: mitochondrial complex I deficiency, nuclear type 5 (OMIM:618226, 1/3)
- NDUFS6: mitochondrial complex I deficiency, nuclear type 9 (OMIM:618232, very rare)
- NDUFS7: mitochondrial complex I deficiency, nuclear type 3 (OMIM:618224)
- NDUFS8: mitochondrial complex I deficiency, nuclear type 2 (OMIM:618222)
- NDUFV1: mitochondrial complex I deficiency, nuclear type 4 (OMIM:618225)
- NECAP1 (NECAP endocytosis associated 1): Non-specific early-onset epileptic encephalopathy (ORPHA:442835, frequent)
- NECTIN1: Cleft lip/palate-ectodermal dysplasia syndrome (ORPHA:3253, occasional)
- NEDD4L: periventricular nodular heterotopia 7 (OMIM:617201, 1/7)
- NEK9: Nevus comedonicus syndrome (ORPHA:64754, occasional)
- NELFA: Wolf-Hirschhorn syndrome (ORPHA:280, very frequent)
- NEU1: Sialidosis type 1 (ORPHA:812, very frequent); Juvenile sialidosis type 2 (ORPHA:93399, frequent); Congenital sialidosis type 2 (ORPHA:93400, occasional); 1 more
- NEUROD2: Early infantile developmental and epileptic encephalopathy (ORPHA:1934, obligate)
- NEXMIF: X-linked intellectual disability, Cantagrel type (ORPHA:85277, frequent)
- NF1: 17q11 microdeletion syndrome (ORPHA:97685, occasional); 17q11.2 microduplication syndrome (ORPHA:139474, occasional); Neurofibromatosis type 1 due to NF1 mutation or intragenic deletion (ORPHA:363700, occasional); 1 more
- NF2 (NF2, moesin-ezrin-radixin like (MERLIN) tumor suppressor): Full NF2-related schwannomatosis (ORPHA:637, occasional); Meningioma (ORPHA:2495, frequent); NF2-related schwannomatosis (OMIM:101000, 10/120); 1 more
- NFASC: neurodevelopmental disorder with central and peripheral motor dysfunction (OMIM:618356, very rare)
- NFIA: 1p31p32 microdeletion syndrome (ORPHA:401986, frequent)
- NFIX: Malan overgrowth syndrome (ORPHA:420179, occasional)
- NFS1: combined oxidative phosphorylation deficiency 52 (OMIM:619386, 2/5)
- NFU1: Multiple mitochondrial dysfunctions syndrome type 1 (ORPHA:401869, occasional)
- NGLY1: congenital disorder of deglycosylation 1 (OMIM:615273, 12/21)
- NHLRC1: Lafora disease (ORPHA:501, very frequent)
- NIN: Seckel syndrome 7 (OMIM:614851, 2/2); Microcephalic primordial dwarfism, Dauber type (ORPHA:319675, frequent)
- NIPA1: 15q11.2 microdeletion syndrome (ORPHA:261183, occasional); hereditary spastic paraplegia 6 (OMIM:600363)
- NIPA2: 15q11.2 microdeletion syndrome (ORPHA:261183, occasional)
- NIPBL: Cornelia de Lange syndrome 1 (OMIM:122470, 12/37); Cornelia de Lange syndrome (ORPHA:199, occasional)
- NKX6-2: spastic ataxia 8, autosomal recessive, with hypomyelinating leukodystrophy (OMIM:617560, 2/6); NKX6-2-related autosomal recessive hypomyelinating leukodystrophy (ORPHA:527497, occasional)
- NLGN3: autism, susceptibility to, X-linked 1 (OMIM:300425, frequent); autism (OMIM:209850, frequent)
- NLGN4X: autism, susceptibility to, X-linked 2 (OMIM:300495, 1/8); autism (OMIM:209850, frequent)
- NLRP3: CINCA syndrome (OMIM:607115, 1/6)
- NMNAT1: Leber congenital amaurosis (ORPHA:65, frequent)
- NNT (nicotinamide nucleotide transhydrogenase): glucocorticoid deficiency 4 (OMIM:614736)
- NODAL: Semilobar holoprosencephaly (ORPHA:220386, frequent); Microform holoprosencephaly (ORPHA:280200, occasional); Midline interhemispheric variant of holoprosencephaly (ORPHA:93926, frequent); 2 more
- NONO: Macrocephaly-intellectual disability-left ventricular non compaction syndrome (ORPHA:466791, occasional); intellectual developmental disorder, X-linked, syndromic 34 (OMIM:300967, 1/3)
- NOTCH1: Adams-Oliver syndrome 5 (OMIM:616028, 1/6); Adams-Oliver syndrome (ORPHA:974, occasional)
- NOTCH2NLC: neuronal intranuclear inclusion disease (OMIM:603472, 6/57); Neuronal intranuclear inclusion disease (ORPHA:2289, frequent)
- NOTCH3: cerebral arteriopathy, autosomal dominant, with subcortical infarcts and leukoencephalopathy, type 1 (OMIM:125310); CADASIL (ORPHA:136, occasional); autosomal recessive cerebral arteriopathy with subcortical infarcts and leukoencephalopathy 1 (OMIM:621295, 7/20)
- NOVA2: neurodevelopmental disorder with or without autistic features and/or structural brain abnormalities (OMIM:618859, 2/6)
- NPAP1: Prader-Willi syndrome (OMIM:176270, 31/154)
- NPAT: Familial colorectal cancer Type X (ORPHA:440437, frequent)
- NPC1: Niemann-Pick disease, type C1 (OMIM:257220, 12/14)
- NPC2: Niemann-Pick disease, type C2 (OMIM:607625)
- NPHP1: Joubert syndrome with renal defect (ORPHA:220497, occasional); Bardet-Biedl syndrome (ORPHA:110, occasional)
- NPRL2: epilepsy, familial focal, with variable foci 2 (OMIM:617116)
- NPRL3: epilepsy, familial focal, with variable foci 3 (OMIM:617118)
- NR0B1: X-linked adrenal hypoplasia congenita (ORPHA:95702, occasional)
- NR2F1: Optic atrophy-intellectual disability syndrome (ORPHA:401777, frequent)
- NR4A2: intellectual developmental disorder with language impairment and early-onset DOPA-responsive dystonia-parkinsonism (OMIM:619911, 1/1); Developmental delay-language impairment-dopa responsive dystonia-parkinsonism syndrome due to 2q24 microdeletion (ORPHA:1617, very frequent)
- NRAS: Large/giant congenital melanocytic nevus (ORPHA:626, occasional); linear nevus sebaceous syndrome (OMIM:163200); Linear nevus sebaceus syndrome (ORPHA:2612, very frequent); 1 more
- NRROS: seizures, early-onset, with neurodegeneration and brain calcifications (OMIM:618875, 6/6)
